torsion dystonia 2
Rattus norvegicus, Alliance of Genome Resources disease annotations

A dystonia that initially involves the distal limbs and later involves the neck, orofacial, and craniocervical regions, and has material basis in autosomal recessive inheritance of homozygous or compound heterozygous mutation in the hippocalcin (HPCA) gene on chromosome 1p35.

Identifier: DOID:0090038
Synonyms: dystonia musculorum deformans 2; dystonia musculorum deformans type 2; DYT2; HPCA-RELATED CONDITION; torsion dystonia 2, autosomal recessive; torsion dystonia 2, autosomal recessive type
Parent terms: is a autosomal recessive disease; is a Dystonia Musculorum Deformans
Evidence codes: IEA electronic annotation

Associated genes (1):
- Hpca (hippocalcin): implicated via orthology, IEA based on HPCA (Hsa)
